Organism: Drosophila melanogaster
Source: FlyBase phenotype annotations (phenotypic class, or the anatomical structure affected)

Genes whose perturbation gives this phenotype (5):
- CadN (Cadherin-N): CadN<Δ14> (adult stage, somatic clone) PMID:23352166; CadN<Δ14> (P-stage, somatic clone) PMID:23352166
- vam (vacuolar medulla): vam<KS74>
- acj6 (abnormal chemosensory jump 6): acj6<6> PMID:10804181
- Dscam2 (Down syndrome cell adhesion molecule 2): Dscam2<10A> PMID:25175881; Dscam2<10B> PMID:25175881; Dscam2<null-3> (somatic clone) PMID:25175881; 4 more
- Sema1a (Semaphorin 1a): Sema1a<k13702> (adult stage, somatic clone) PMID:23352166; Sema1a<k13702> (P-stage, somatic clone) PMID:23352166

Phenotype: lamina monopolar neuron L1
Lamina monopolar neuron that has short collaterals projecting radially from the main projection in the lamina and arborization in medulla layers M1 and M5 (Fischbach and Dittrich, 1989; Kind et al., 2021). In the lamina, these short collaterals are strongly postsynaptic to the terminals of photoreceptors R1-6 (Rivera-Alba et al., 2011). In the medulla, it makes strong reciprocal synaptic connections with lamina monopolar cell L5 and centrifugal neuron C2, as well as substantial output synapses to C3, Mi1 and Tm3 cells (Takemura et al., 2013). It is also electrically synapsed to lamina monopolar neuron L2 (Joesch et al., 2010). It is a glutamatergic neuron (Gao et al., 2008; Takemura et al., 2011). There is usually one of these cells per optic column (Nern et al., 2025).
Identifier: FBbt:00003719
Synonyms: L1; monopolar laminar cell L1
Parent terms: is a lamina monopolar neuron; is a adult glutamatergic neuron
